Disease: agenesis of corpus callosum, cardiac, ocular, and genital syndrome
Species: Rattus norvegicus
Database: Rat Genome Database disease ontology annotations
Description: A syndrome that is characterized by global developmental delay and/or intellectual disability, corpus callosum agenesis or hypoplasia, craniofacial dysmorphisms, and ocular, cardiac, and genital anomalies and that has material basis in heterozygous mutation in the CDH2 gene on chromosome 18q12.
Identifier: DOID:0080948
Synonyms: ACOGS
Parent terms: is a heart disease; is a reproductive system disease; is a syndrome; is a eye disease; is a Agenesis of Corpus Callosum
Evidence codes: ISO sequence orthology

Genes annotated directly (1):
- Cdh2 (cadherin 2): ISO from OMIM; ISO from ClinVar PMID:16199547
